# NFKB1 (nuclear factor kappa B subunit 1) (part 1 of 8)

Organism: Homo sapiens
Source: GTRD 20.06
Method: at least one ChIP-seq meta-cluster of the factor in the promoter, -1000 to +100 bp from the transcription start site

Bound genes (22900):
CTSB ERO1A AL109935.1 MTND6P3 CEP43 TLN2 ENSG00000231613 ERAP1 NIPAL3 SYNPO GXYLT2 CD72 FUS ENSG00000251112 LARP1B CSRNP1 AC137590.2 ARMC7 RNU6-882P PLOD2 LRP4-AS1 MSI1 ENSG00000274430 ATP2B1 ENSG00000238049
AC027698.1 CTNNA2 SNHG20 GEMIN8 POC1A ZMYM6 ZNF791 IL10 RNU6-766P LINC01381 RNU6-565P RPL22 SCN5A GPR158-AS1 HERPUD2-AS1 SOX5-AS1 SLC4A7 AC117473.1 NECAP1P2 ENSG00000255270 Z99774.1 LOC124904542 CNPY2 KMT5C MOB1B
ENSG00000225807 COL4A2-AS2 ATG4A AC004466.3 MIR4794 AIFM1 CLN6 LINC00347 ENSG00000235522 SLC2A4RG RN7SL110P ENSG00000255104 OR1A1 PHF24 AC090409.1 ALDH3B2 SSU72 VRK3 AC084024.3 ENSG00000249071 NBR1 LOC105370670 PPIC HISLA ACER3
ENSG00000259003 ENSG00000225905 TIGD3 AC018521.2 IMMT CORO7 RNA5SP482 ENSG00000250933 NEDD1 AMFR ENSG00000279979 ITGA8 ENSG00000283580 LTB4R TRMO ENSG00000240244 ENSG00000251526 ENSG00000260081 CCSAP CHCHD1 ENSG00000227540 RNA5SP160 CCBE1 SDF2L1 AC020922.4
ENSG00000229447 AP1M1 IFITM1 CCDC88B LOC100129734 MIR4513 ENSG00000213489 ENSG00000251079 AC024610.2 CYP2J2 CADPS2 ENSG00000254692 LRRC46 ENSG00000256663 EGFR SSR3 MEA1 CHID1 DECR1 SORBS1 MIR301B ENSG00000279246 EID1 RBP1 MGST3
MIR8070 PRKCI NFKB1 DBF4B ENSG00000273432 CBX7 PXDC1 DNAJA4 ENSG00000236015 HDAC11 HOXC9 ITGB3 MAP2K5 ENSG00000259827 KRTAP1-5 TIGAR REV1 COTL1 SI NCAM1-AS2 LINC02743 NLGN1 KRCC1 PRICKLE1 LOC112268136
AL022157.1 SEH1L LRRC9 MTHFD1 CATIP-AS1 MAP9 MIR6829 POLR3H ENSG00000271664 SCN2B FAM133EP C2orf80 ENSG00000255835 ACADVL SAMHD1 DCK KALRN PGM2 ENSG00000259370 PJVK UBTFL9 ZSCAN32 ADAMTS20 AC005537.1 AL445248.1
ACVR1C GLIS2 AC103591.3 ENSG00000235911 MARK4 MRPS34 AL583810.3 TRDJ2 SERPINA1 H3Y1 HAPLN3 EIF3F ST6GALNAC1 ENSG00000226054 AL137802.1 AP2S1 XG RNF185 GAB2 PAPOLG PLEKHG5 ELMO3 ENSG00000250145 AC022182.1 RXYLT1
CDK8P1 HOXB-AS3 LILRB1 CRADD ENAH DPYSL2 ENSG00000256594 ZBTB44 AL109614.1 EED SFRP1 ENSG00000278406 SCN3B TADA2A CEP70 DIAPH3-AS1 CSTBP1 LINC01467 ENSG00000205018 UFD1-AS1 ENSG00000261604 LOC100422319 HNRNPUL2-BSCL2 CABYR INHBE
CXXC4-AS1 MYD88 PIGV RPS21P7 ZNF470 ZNF460 PDHX PIGL ARF1 PDGFA NUP160 ENSG00000279212 ENSG00000225760 MIR640 VAMP8 PFDN5 OR13D2P ENSG00000231150 COL25A1 ZFP91 ELFN1-AS1 RNA5SP27 ENSG00000236807 ENSG00000258476 SLC16A9
NOTCH1 AL049829.2 AC118755.1 AL606491.1 IL12RB1 POMT1 RHPN1 LRG1 MIR1587 ORMDL1 PCSK6 IGLV8-61 UTP15 SF3A1 XPNPEP1 PPIB TMEM11-DT RPL7AP80 PGAP6 LOC105374171 BCAR3 ENSG00000266989 MIR1273C CARD8-AS1 PLCL2
BAALC DHX15 EPAS1 PTPN9 CD83 ENSG00000261239 AC105020.2 C17orf58 ENSG00000228957 AC078850.2 NIPSNAP3B SUGCT-AS1 SNRNP200 LOC100420114 AP001160.4 ZNF415 LOC124904890 MNT LOC105376314 SMC2 TLCD1 LOC100421257 TGFBR1 ENSG00000267415 TTC27
THTPA VARS2 AC104777.1 ENSG00000230080 ARHGAP31 ENSG00000275069 ENSG00000283663 ENSG00000263620 CP TROAP HTR3C ATOX1 CLDN14-AS1 WDR90 AMOTL1 PACSIN2 CFAP65 SIVA1 ZNF630 SLC1A3 P2RX3 RNA5SP144 LCN15 LOC124903590 MTUS1
SLC45A3 PCDHB2 CTSD ZNF101 PMCH CTSZ AMOTL2 GDE1 ZNF644 ENSG00000229511 RNU6-87P NRAD1 AC022778.1 GCAWKR AL118558.3 ENSG00000259164 CCDC18 LOC124901860 PAGE4 PPT1 NPPA ENSG00000225850 KIAA1958 NYAP1 HDAC1
SOX9-AS1 DDX11L10 TMX4 RNU6-380P RNU6ATAC29P ZNF148 PRDM16-DT SOWAHA SKI PPP1R11 ZNF416 ENSG00000255198 LOC101929488 CIAO3 ANKRD44-AS1 MPO AP000786.1 SH3GL1 SBNO1-AS1 DYNLT4 MTMR10 VPS52 TMEM74 ENSG00000228393 LHFPL2
CAVIN3 EXOC4 SDK1 ZNF516-DT EIF4G1 ENSG00000253695 ATXN7L3P1 LANCL2 ZFP1 RPL31P29 FANCD2OS ENSG00000251317 GAB1 GRB2 DTX1 SPECC1L-ADORA2A PLEKHS1 TCN2 HDAC4 TFAP2D OR51C4P GCGR CYP26B1 LINC02762 ENSG00000257830
RN7SL546P ZNF519 STAT3 NFATC2IP FAM171B ENSG00000212978 KIF25 ENSG00000262619 DCAF17 RPP30 CEP20 NACA NME5 ENSG00000270402 TAF1 ENSG00000224043 MTF1 ABCC8 RAB8B LOC105379292 AIRN AC004231.3 CASP9 DRG2 AC012181.1
PDCL3 LINC00707 SRGNP1 ABCA9-AS1 APBB1 ENSG00000283265 SAA1 AC007638.1 ENSG00000261316 LNPEP ENSG00000250331 RPS2P38 PTPN23 GFI1 LOC105372424 AL137779.1 GAS5 ENSG00000232104 RNU6ATAC34P LTAP1 RN7SL204P KCTD16 GNA15 AC092112.1 THAP5
ENSG00000230119 ENSG00000214067 RNU2-59P PRSS21 RPL32P3 APH1A SYCN ZNF417 JAG1 ENSG00000249623 RBBP7 PRKX ZFAND3-DT ENSG00000228839 RNU6-874P MIR450A2 LYPD1 FILIP1 IQCN TEK ADGRE2 UPK1B C9orf163 AC069120.1 FAM86B3P
LOC105372107 VTRNA2-1 TAOK3 RN7SL193P MT1G ENSG00000248799 AC120024.1 RN7SL790P HMGB1 AC011498.3 ENSG00000254853 ZNF358 ZRANB2 UMPS ENSG00000226072 HAO2-IT1 DDHD2 SMIM18 AGBL2 DPH6 SLC12A8 MAGEB1 LINC03023 SLC25A15 RNU6-623P
NPHP4 PCM1 LAMP1 PAK2 ZNF26 AC027281.1 ENSG00000267396 PSME1 COL4A6 MIR509-1 SLC35F4 UNK ENSG00000244281 TRIM15 ENSG00000279048 STRIP2 NCK1-DT NRG2 ENSG00000276992 UBE2V2 C4orf36 ENSG00000229400 PDLIM1 ENSG00000258629 RASSF4
ZNF28 KAZALD1 ENSG00000277188 CNIH1 LOC105372480 LOC100130587 LOC105372703 BATF2 CDK18 ENSG00000225678 BOLA1 AP004550.1 NCAPH CARMIL2 ENSG00000235738 HOMER1 RTN3 VN1R48P AC009779.5 LOC105371734 AKR1D1 MIR181A1 RN7SKP57 OR6C7P UBE2G2
RTKN AC108058.1 FAM13B ENSG00000269237 SACK1F TMCC1-DT BAZ1A ENSG00000236437 LCP1 ENSG00000197912 ENSG00000232787 PDPK1 ENSG00000274242 THRB S100A12 SFN ZNF713 MIS12 HLA-F PAX8 ENSG00000257195 REPIN1 ARVCF SYNGAP1 TUBB3P1
SPRR2E MAP3K5 GHRL LINC03152 EPHB6 YLPM1 PTPN18 AC100793.2 PPIAP37 FAR2 LINC01011 CISTR AC010319.3 AC018755.1 MCPH1-DT SMIM11P2 MIR133A1HG EIF2B2 AL391069.1 WDR5B AL139246.5 ENSG00000281881 RNA5SP108 CLUH MIATNB
RPL23 BUB1B ISG15 ENSG00000267325 LINC02594 ENSG00000263370 RNU6-324P NDUFB5P1 LINC00547 ENSG00000264296 ARHGDIG AC079414.1 ZNF37BP SDC2 LINC00907 ENSG00000259550 RN7SL783P BX470209.2 PRRG1 ZNF182 ZNF202 AC124312.5 ANP32A ABTB3 LINC02410
AC024619.2 FUT1 FBXL19-AS1 PGLS SRPRB ZNF334 HSD11B1L ENSG00000237922 SCAANT1 DENND5B-AS1 ADD3 IMMP1LP3 RHBDL3 ENSG00000267446 CENPQ ENSG00000254678 ZRANB3 KCNJ10 ZFAND2A-DT ZNF623 BAZ1A-AS1 ZNF776 TGFBR3 MMP8 ENSG00000242154
NADK2-AS1 RNU6-1048P MIR378E AC068418.1 ENSG00000237530 CLDN11 ZMYM5 RNU6-330P BBS9 TRAJ45 ENSG00000177738 TNS2 ENSG00000230212 DUSP15 ENSG00000256393 USP6 EFR3B RPSAP6 TRAF6 XIST GCNT1 STX1A GNAT1 CSGALNACT2-DT PDC-AS1
CCDC69 ENSG00000231585 GATC UBXN2B RAB3GAP2 HNRNPCP9 MTND6P4 MIR4776-1 AC004160.1 ENSG00000279472 GSDME GNG13 OR13C4 ITIH4 ENSG00000271349 GUCY1B1 IL36G BUB3 ADAMTS14 ADAMTSL4 TGM5 MIR1255B1 CIAPIN1 SSPN-AS1 ZNF852
AL121890.3 PSENEN PLAAT4 ENSG00000253395 TRBV9 GALK1 CEP15 YME1L1 SDAD1-AS1 RBM27 GPR137B MPHOSPH10 SRRM1P1 CETP FOXH1 CCL1 AL451164.1 RNU6-690P GAPDHP16 AC091133.3 NUTM2A-AS1 LRRC3-DT CORO1A RHEBP3 ENSG00000219703
TOMM40L EVI2B ENSG00000267371 GLUD2 LAMTOR5-AS1 BNIP3P24 AC103769.1 ENSG00000233264 ENSG00000254042 MIR5195 ENSG00000251537 LYRM1 RPS6P16 LOC101927702 AGBL5-AS1 WDR73 PMPCA AC092868.2 RAB21 TBL2 GGA3 RCC1L SERHL BTNL8 ADSS2
PLA2G4A AL109811.4 LINC00640 ENSG00000248138 ENSG00000231544 NPNT VPS13A-AS1 ENSG00000225774 THBS3-AS1 KLRD1 ENSG00000264187 SLC8A2 MSH2 CIB2 ENSG00000237990 ENSG00000236643 AP000944.1 COMMD3 LINC01880 RRAS2 ENSG00000279988 AC135178.4 RFC1 ZSCAN5B CEACAM21
ZNF215 FAM215A OCIAD2 ENSG00000233846 THBS4 DEF8 C1S AL355001.1 TMEM200B ERI1 SPINT2 SFT2D1 TMEM212 C20orf202 ENSG00000249085 ELOBP1 THOC2 AC026358.1 CNOT8 FHIP2B LOC100419830 ULK4 ENSG00000228547 LOC100289416 SNRNP27
GNB3 ERC2 RNU6-26P DTL BRIP1 AC233280.1 FKBP5 ARHGAP22 NRF1 ASL MTND4LP22 TRIM46 ZEB2-AS1 SLCO1B3 AL121580.1 C7orf33 NOLC1 PLEKHA8P1 ENSG00000229325 CCT3 ENSG00000214684 SIPA1L1-AS1 CKMT2-AS1 AC084116.1 SMUG1
LOC100420944 SGPP2 TFR2 GRIN3B FRG2C TRNAU1AP FRYL TACC2 ENSG00000269307 TENM3 WDR31 ENSG00000277572 LRATD2 AC012291.2 DNAJC17 RPL31P18 SEC14L1P1 C16orf46-AS1 ASB7 ENSG00000248966 NELL1 RNU1-141P RPS3AP49 LOC101927164 ENSG00000271707
HOXD12 ENSG00000229938 ENSG00000247844 MIR652 MRPL28 YWHAQ MIR638 PTK6 IMPDH1P10 FAM161A PTPN2 AC009961.1 ENSG00000270987 CHD8 NDUFA1 PYCR3 SWT1 RASGRF2 DCTN3 PTCD2P2 PRKAR2B RIPOR3 RNU6-692P ENSG00000234332 XRCC2
LMNA SUGCT ENSG00000219163 ABCD3 AC105105.4 CEBPG B3GALT5 KLHL30 ENSG00000282933 NOBOX MED23 TRAPPC12 DXO ENSG00000240429 MIR7974 RSPO1 TCN1 TRIP13 ENSG00000111780 RDUR CDYL HACD4 MAP2K4 AC007950.1 PXT1
GPR18 TSEN15 MCC GP6 ENSG00000258611 MICALL1 LYSMD2 HMOX1 BSDC1 C10orf120 LOC124904640 ENSG00000213981 ENSG00000225979 ENSG00000186184 SLC4A8-AS1 SPATA33 TCAIM NCK1 ENSG00000278888 PPP2R2A G6PC3 TMEM263 HOMER2 ENSG00000228933 RPL17
ENSG00000241318 AC108142.1 AP000911.1 VCL DMPK ENSG00000274691 ENSG00000236182 RGS9 CD3G HDGFL3 CCDC183 ELAVL3 H2BP7 MRPL20 GTF2B EMSY ENSG00000259843 ADGRL1-AS1 EEF1A1P23 ENSG00000239569 AC013799.1 FBXL15 TRIM24 MAP2K1 ESAM-AS1
KRT8P7 ENSG00000169084 LCE1C ENSG00000234349 TM4SF1-AS1 ENSG00000263963 HNRNPD LOC102723536 LENG8-AS1 ERG CXXC1 TSPYL2 CLIC1 AL157888.1 TRANK1 AC107027.3 AP003467.1 AL356481.3 ENSG00000236562 GET3 AMDHD2 ENSG00000255977 SMAD3-AS1 PHF20L1 TAF6
TMEM266-AS1 LINC02202 NTN4 ENSG00000271397 ASNSP4 TUBGCP6 ZNF892 LINC00460 AL132801.1 ENSG00000200488 RNU6-369P PTCH2 ENSG00000272086 LAX1 ENSG00000268133 UQCC1 WDR83OS THADA AP003121.1 RNA5SP258 AC254629.1 PHF5A ENSG00000279951 SLC7A5P1 SPATC1
NKAP ENSG00000272865 HLA-V TRGV7 PSMC3 PYCARD RN7SL653P AC026803.1 LTA HAUS2 MNAT1 LOC105376805 ENSG00000267088 KCNG3 DDAH1 INO80D ENSG00000227398 OVOS2P VENTXP2 ENSG00000235408 CMAS BTBD9 AC034213.1 RNF167 GCNT2
SH2D5 GPHA2 MKLN1-AS AC009716.1 AL161729.2 SLC38A2 CEP290 MIRLET7IHG CHRNA5 RPS21-DT TET2 CLIP1 LOC105372253 TTLL7 SKIC3 ATP5MF MED1 LOC100420323 ENSG00000251418 ENSG00000279362 NBEAL1 FOXC1 AC011445.1 ENSG00000263435 RN7SKP262
TNIP3 ITLN2 RN7SL240P NDUFB4P1 DRC9 PEBP4-AS1 ENSG00000214533 SOCS2 FIS1 ENSG00000232175 MIR3611 AC022893.1 BAD VEZF1 RAMP2 TRMT61A SH3PXD2B AC010761.2 RNF103-CHMP3 RBM11P1 SAMD5 ENSG00000277859 DZIP1 OAZ2 CCDC150
VIPR1 ENSG00000229190 PLCB1-IT1 DUSP8 LRP11 LOC124900235 SMARCA2 FBXO11 ENSG00000260992 PDCD5 AC073655.2 RPL11P5 MRPL45 STRADB ENSG00000215840 S100PBP CYP24A1 ENSG00000257905 ENSG00000236347 EIF2AK1 EPHA8 PEX39 AC027228.2 CSRP2 CAPZA2
MORN3 LINC01916 TNFRSF11B TMEM47 CLDN6 DGKZ MCM3 ENSG00000229186 TMSB10 ENSG00000115239 LOC100421870 PEX12 GNB4 NUDT8 LOC100420066 TYROBP NUP205 TMEM120B ENSG00000224167 CYP39A1 CFAP70 ZDHHC22 KCNJ5-AS1 ENSG00000281227 ISYNA1
MOCOS LOC124900366 MARCHF10 FAM151B ENSG00000258704 MIR7845 TMPO AP006219.1 MIR448 MTCO2P2 MTG2 DAND5 LOC101929473 AL592166.1 ENSG00000279691 CLCN7 YIPF6 RNU6ATAC32P GIPC2 RPS10 ENSG00000279533 AC006058.3 CAB39L ENSG00000272387 PIAS4
RNU6-1230P ENSG00000279803 PPIP5K2 TRIQK ENSG00000277757 NME1 MRPS30 BMS1P3 MST1R ARMC9 ATAD5 ENSG00000282501 ENSG00000270739 TEX36 ENSG00000130703 INA RN7SL111P AC100830.3 AC092171.2 LOC124906209 RDH12 TSG101 RESF1 ELP2 LOC124900886
SCAF1 MBLAC2 PSMB6 GOSR1 SLCO4A1 TSPAN1 DERA LINC02843 ENSG00000262518 C1GALT1 ERN2 CALCB AC016251.1 WNT2B INTS1 ENSG00000262623 GPR171 STIM2 AC012065.1 RPL21P89 ZMYM4 ENSG00000270620 TRABD ATG12 RNA5SP215
GLI1 MBOAT2 MIR4434 ENSG00000258404 LINC00869 FAHD2B ENSG00000204110 ZNF169 RIOK1 OPN5 SNORD109A RNA5SP247 MAP1LC3A IMMP1L GPR176 IFT56 ABLIM1 HERC3 ENSG00000186047 MAP7 ENSG00000278830 RPL13AP11 ENSG00000224486 PLA2G12A PLEKHM1P1
MRPS22 HADH NRAV PCDHGA11 ENSG00000258623 AC009097.3 DDX39A EVC DNAJA2-DT ENSG00000205414 SLC7A8 CAMK1G INTS15 RNU6-388P VPS9D1-AS1 RHOD SLC22A8 ADGRA3 AFF3 TSSK6 ENSG00000260302 ENSG00000279570 IGLV3-25 ACKR2 TFG
GLG1 EXOC3L4 ELP1 ENSG00000233499 CTDSP2 PANK1-AS1 SHANK2-AS3 DEPDC7 WDR38 LINC01783 HCFC1 ITSN2 ENSG00000280776 TRMT10A SCUBE2 UNC13C NUDT1 KIF17 JADE1 LOC105371430 SLC9A4 H2BC13 ENSG00000264920 AL139099.1 MARS1
RAD51D AP000766.1 LOC105372069 LRFN2 STUB1-DT CDK5P1 ITGA10 ENSG00000218536 AL136964.1 ADI1 FAM228B WDR37 ENSG00000255786 MIR194-2HG TSC22D1-AS1 MICALL2 ENSG00000270371 TEDC1 SPAG4 ENSG00000259285 HM13 TMEM65 MIR4422 RPL5P7 ENSG00000251309
UBE2Q2P13 ZC3HC1 RNU6-450P RBM12B-AS1 SNHG12 RNU6-91P SCAMP1 CEP85 ALG12 RGMB AC004895.1 TRIM60 ELN-AS1 ANG H3P25 EXOC1L ENSG00000249127 CYLD ISCA2 ENSG00000260774 LATS1 IQCB1 RPS10-NUDT3 RUVBL1 CPAMD8
ENSG00000240935 ADAM11 AC137834.2 AC127522.1 LINC02159 SEMA7A LOC124901582 SCN4B SAP30L TSHZ1 TNFSF4 PRR36 AC027688.1 NEBL MOB3B PTH1R AC092295.1 SMCHD1 XKR9 COX6CP14 MTCO3P43 PFKFB3 KEAP1 DDB1 OR5D16
LOC100422528 AC022364.1 WDR64 SMNP SRRM1 RNU6-6P IGHV4-28 ENSG00000257336 ENSG00000248717 LINC01250 ZNF384 SULT1E1 ADCY2 AL023584.1 RBM4B ZNF24 AC016747.3 ZNF175 ENSG00000233868 SRPK2 DMRT2 BX324167.2 BRD4 HROB RPL13AP26
VPS13B-DT ENSG00000224616 STT3A-AS1 RBPJL AC103952.1 LOC100131011 AL450270.1 SLCO5A1 Z98200.1 ARHGAP23 PELO SPATA7 ENSG00000259122 DTX3 ENSG00000234200 LOC100887072 COG2 ERCC5 TRAF3IP3 C1R AC069213.1 STIL LINC01558 AL357127.1 PFKM
ZXDB RPL10A FBXO9 LINC01053 NELFB MIR187 CALR EEFSEC ANKS3 SRPX2 PHYHD1 TRIP11 RNU6-433P ENSG00000271395 GDAP1L1 HNRNPA3P9 RNA5SP413 TSPAN31 HACL2 UTRN AP000915.1 ENSG00000219150 GNA13 ENSG00000250622 HLFP1
GLS GSTM4 SUCLG1 TM4SF5 ECI1-AS1 AP002518.2 RAB11FIP3 TOP1MT PTAFR KLC1 MEF2D ENSG00000230641 TNFRSF4 SIPA1 TRAV8-6 NDUFB3 IRAK1 PHACTR4 ENSG00000281969 RCC2-AS1 ZNF438 ENSG00000250362 RPS4XP20 TRPC1 AC138028.3
GATA6 CNKSR1 FGF14-IT1 ARID2 SNORD73A CTU2 ENSG00000228330 ARHGEF4-AS1 OR10J6P ECHDC1 ERF AC010266.2 POU4F1 ENSG00000237361 LRP11-AS1 ENSG00000279719 RN7SKP193 LRP12 TRIM65 ARFGEF2 ATP6V0D1 MST1 FAM111A ALKBH8 B4GALT6
STAT6 ENSG00000261774 ENSG00000157306 LFNG AL133268.2 FSCN1 SIGLEC14 ENSG00000267398 AGGF1P6 COA8 CCDC59 SEMA4C HLA-DMA B3GNT2 RN7SL493P GALNT1 AL049840.4 ENSG00000215486 KRT80 EMC8 RPL26L1 ENSG00000245281 RINL LOC105378073 MMP10
CES2 ENSG00000198948 DAB2 ENSG00000234281 RNU6-219P ARPIN MAPK9 ATP5MFP1 MDN1 ADAMTS13 NEMP1 RAB11FIP1 KCNJ3 AC120498.9 ENSG00000274874 CMAHP THOC6 BECN1 NRIP3-DT ENSG00000267334 VASH1 ZNF253 PLA2G4C PDGFA-DT ACAP1
RNU6-1310P PHF10 RIN1 ENSG00000232202 ENSG00000281344 OR10A2 AL512656.1 ENSG00000257680 GPRC5B SNORD48 C2CD5 LOC105376174 TAB2 LRWD1 ATP6V1G2-DDX39B ENSG00000230781 WNT9A AC116036.2 ENSG00000271560 RNU6-148P RTEL1-TNFRSF6B ZNF660 ZKSCAN2 RUVBL2 ABCB4
ENSG00000280247 P4HA1 COL7A1 TMEM132E-DT CIP2A RPS6P26 EGFLAM-AS2 EXOC7 TRIM11-AS1 GPR34 ENSG00000268804 ZNF184 SEC23A ENSG00000242992 SH2B2 AP005205.1 LMLN EMP2 POU2AF1 ROBO4 SNORA37 LINC00222 PRDM9 ENSG00000167774 AC013565.3
ENSG00000259702 AC078842.1 GPKOW CEP57L1 RALGAPA2 CPLANE2 LOC100533706 RBMS3-AS3 TGIF1 ENSG00000218792 IKBKB-DT ENSG00000261304 FAHD2A SENP1 NOP53 THAP6 ZNF510 ENSG00000281655 RNA5SP256 MYO1E LRIG3-DT CNKSR2 UQCRB-AS1 TNFSF8 MIR3621
ENSG00000236216 TMEM59 H4C11 LOC124904631 PDGFRL MEX3C KIF18A FAM81A ADGRD2 DSCR9 SAXO4 ENSG00000259157 TRAF3 TMEM14EP AC079305.1 SAA2 L1CAM ENSG00000226803 AL158152.2 PPIE PRRG2 ANKRD42-DT ATG3 VPS25 ENSG00000223968
AC007610.2 MZT2A SESN1 IZUMO4 ENSG00000274709 LOC124900380 WDFY4 NDUFA8 SNORD35B C15orf62 CHST13 AC073046.1 MYSM1 SRFBP1 NFXL1 RAB3A FBXW11 MIR4289 PDK3 HEMK2 ENSG00000120709 NR2E1 DNASE1L3 ENSG00000279962 AC087521.3
LOC124900560 MTND3P5 ENSG00000232805 PHF21B ENSG00000271195 GPATCH2L FAM167A-AS1 SNTA1 FBXL16 ANKEF1 SMG1P1 ENSG00000274420 WWP2 TRAV3 ENSG00000280284 ITGAX RN7SL150P CDKL4 DCTN2 KPTN TMEM163 RPS13 CCDC78 ZNF579 MRPL42P3
MYBPC2 TRAPPC8 SMARCE1P1 RPL10P7 LOC124903523 RUBCN ENSG00000215120 BLOC1S5-TXNDC5 PCOTH ENSG00000238061 RNF114 LINC01128 ENSG00000249216 ZMIZ1-AS1 NHLRC3 MIS18A ALG8 AC113346.1 MIR875 MXD3 ZNF224 RFKP6 MAX MRO LOC101928516
HPS6 GTF3C1 ENSG00000280298 CRYBA2 SIM1 NCALD MIR3154 SKIC2 PLAGL1 PSMD6 BICD2 H3-5 NQO2 MVB12B COPS8 PLTP ASAP1 NECTIN2 WNT7B CMC4 ATP5MF-PTCD1 ENSG00000258376 TOMM22P6 MANCR PCDH1
ENSG00000237054 METTL23 FAM53B PSME2 LGALS14 ENSG00000230353 LAMTOR3 MICAL2 KDM1A KRT73-AS1 MIR4638 ENSG00000228196 MTERF2 S100A2 UTP25 AL451085.1 GFRA1 METTL15 MED26 RPS6P1 AP4S1 RNA5SP84 PRMT9 HTD2 LPIN2
STRBP ENSG00000232953 ENSG00000246889 FIP1L1 PDZPH1P FOXM1 SGPP1 MTAP FAAP24 DCP1A ITGA3 LINC00870 CTDNEP1 ZNF286A TM6SF2 GMIP AC073257.1 PINX1 CDKN1A CLK3 AC107074.1 COX7CP3 RAC1 RNU6-264P HHIP
P2RY6 ENSG00000279963 YAP1P3 MGAT5 LINC00500 ALAD NCKAP1 MAP3K3 GRHL3 AAK1 FEN1 AC142472.1 MYF6 IER5L RFK MLLT3 ZNF772 RAB26 ZCCHC10 VAV3 AL358472.4 UBAP2L MTREX ENSG00000280544 ENSG00000244573
HDAC3 LINC01391 AL031670.1 DHRS7B CD302 FHIP1A ENSG00000226427 ENSG00000253964 RPH3A SH3RF2 COPS8P3 Z99943.1 ATG2B ENSG00000252574 RNU6-295P SCAND3-AS1 GNG4 RPL21P58 ENSG00000239881 MRPL47 ENSG00000280241 TPM3 TMEM71 CNTN2 NEXN-AS1
ZBTB11 TOM1L1 HOXD11 FAM218A ENSG00000274197 KIZ SLC38A1 ENSG00000255051 IKZF1 AC034102.8 TRBV14 TRIM13 NAXD-AS1 CEP192 ENSG00000228161 HLA-A CASC18 TXNDC16 RNF43 ENSG00000229349 OR52B1P RNF139 ZBTB6 ENSG00000272762 ATG16L2
RN7SKP288 TBPL1 AL513412.1 FHL1P1 RBIS SLC27A4 ENSG00000251401 IGHV3-71 ENSG00000213452 SPOCK2 RSRP1 UBXN1 PDCD4 PTER ENSG00000277922 STARD5 GEMIN6 ENSG00000255864 ENSG00000249562 UTP14A MIR1245B CDK5R2 MIR760 PSMC3IP LOC100420122
AL021707.3 ENSG00000215478 ENSG00000238076 ENSG00000255073 AC009061.1 AC073326.1 IMPA2 MIR23A GAR1-DT GPR17 DDX42 KCNAB2 THAP7 DNAJB12 VIM-AS1 LOC101926907 EBI3 ENSG00000250344 TUFM LINC00592 DEMA1 ACOX1 HEBP2 ENSG00000186448 ENSG00000250182
KHDC4 CCDC92 MTHFS ENSG00000248587 KRT18P5 HNRNPUL1 LINC00536 CAPNS1 PUM1 AL390254.1 NFE2L1 CEP89 PTCSC2 BBC3 CENPF ATF7-NPFF BEAN1 TWF1 MTOR MRPL22 IQCF4P ERCC2 SEPTIN6 ENSG00000213026 HSPA2
AC145285.6 PHOSPHO2 ARL14 MDFIC ENSG00000215811 BRI3P2 GCSIR ENSG00000234323 AL357500.1 AL355073.2 SLC30A6P1 AC011899.3 P3H2-AS1 ASNS LOC105372747 ENSG00000267321 CCDC120 EML4-AS1 CIZ1 IL23R DCTD RN7SL301P CCDC107 URB2 ENSG00000177776
CALM1 SOD2 MPHOSPH8 ENSG00000234036 ZMAT2 CTNNBIP1 RPLP0P12 AC010325.2 TTC9C CAMK2G HLA-E MUC1 SLC25A39 ZBTB20-AS1 ENSG00000254552 RNU6-1158P KCTD21-AS1 ENSG00000257989 OR52I2 PCNX2 RPS15P9 FGD1 FLACC1 ZFC3H1 RNU6-138P
NMBR AHCY MCM3AP ENSG00000257514 ENDOV RASL11A ENSG00000250910 ENSG00000254894 CLPB TRAP1 VDAC2 PLPPR2 ENSG00000272166 MYRF CDC42BPB LSP1 PPP1R14B-AS1 SEPTIN4 LENG9 ACSL1 AC020900.1 RAD23B GSPT2 ENSG00000231409 MIR100HG
APBA3 LINC01485 AL356311.1 ENSG00000263017 PSAPL1 ENSG00000229642 ENSG00000273062 VMA21 C5AR2 RPL37P9 FAM111B ACO1 ENSG00000250654 COPB2-DT AC023310.4 ELMOD2 ENSG00000237945 EHMT1 ZNF718 SUGT1P4-STRA6LP ZNF250 LOC124900407 STPG2 ZNF277-AS1 GPR55
ENSG00000272384 LOC124900285 TBP DOCK8-AS1 AC068025.2 DIAPH3 GAB3 DHX37 PITPNB TEP1 DZIP3 CCNG1 PLXNC1-AS1 LYPLA2 LINC02615 SEPTIN7P2 UBC TSPAN4 NT5C3A TK1 ENSG00000255507 DLGAP1 SHE AGL ENSG00000276309
ENSG00000261487 ZNF615 ENSG00000271129 AL158207.2 RN7SL806P ARF5 S100P ZYG11B DNAJC1 APOC3 VIT VDR ERICH6-AS1 ENSG00000213210 TBC1D8B GLS2 VPS26C FASTK ZNF701 ENSG00000225806 OR7E162P PDE1A SEC31A ENSG00000227329 TRPA1
PLG LAGE3 IRX6 MYL4 MIR3921 AL450423.1 MIR1289-1 GTF2F1 TSHR MAN1C1 FADS3 ELOF1 SLCO1B3-SLCO1B7 CHIC2 ABCA10 ACKR5 LGR5 KCNQ2 NOL6 TIMP2 COQ2 DDX51 RFX4 ENSG00000275359 LOC124903074
ITPR1-DT PSKH2 PIK3C3 RPL31P61 IRAG2 ENSG00000246263 KCNA6 RNU6-795P ENSG00000238251 ENSG00000229947 DNAAF10 NRP1 CFAP45 MCTP2 LMBR1 ENO1P1 ENSG00000280571 SSC5D DOP1A PRDM11 CCDC71L ZNF276 ENSG00000224003 PTPRB RNF150
CC2D1A ACP3 ENSG00000272734 MYEOV DAP3 ENSG00000226352 FANCL MAPRE1 IKZF3 AC136628.1 LOC105375268 SLC7A11 ENSG00000270413 MTPN NOA1 FAM219B COMMD2 FAM13A MFSD8 GALNT18 ENSG00000230021 ELP3 SIGLEC5 LOC101929494 POLL
C14orf180 ERICH1 MIR1295B ZNG1E GSDMD MAP3K7CL ZNF81 RN7SL807P CREB3L4 SLC7A6 CCDC174 CASC2 SLC39A13-AS1 DAW1 PGRMC1 RBM42 SKA1 RNASET2 LIFR DUSP4 FLI1 FAS RNU6-1205P MTSS1 SEMA3F
ENSG00000279879 RN7SKP34 PDC CD81 GS1-278J22.2 RNASE6 ARFGAP2 DUXAP1 AC005224.2 CFAP69P1 ENSG00000242770 AL118505.1 STX8 AC211476.2 MAN1B1 HELB DDX41 ENSG00000253981 LINC01602 LINC00853 RN7SL155P CNOT3 ENSG00000271048 GIPC1 STX12
AL021707.6 SLC49A4 ENSG00000283342 SEZ6L2 ELP5 THAP8 AL033384.1 AC003688.2 LINC00972 RPS2P55 APOA1 DNAAF5 NOL12 LOC101929053 ARL6IP1 RNU6-351P AC005304.3 MAPKAPK5 WTAPP1 AC006566.1 BPIFA3 ENSG00000231084 SFPQ BCLAF3 RASAL1
DNAJA2 UBE4B AC099508.1 AL121985.1 RASAL2 RMDN3 RBMX IDI2-AS1 SNTG2 ENSG00000270986 MIR8071-2 GOT1 IFT54 USP2 MIR329-1 NRDE2 AC004771.4 PARP3 LINC02368 CLCC1 CBFA2T3 ENSG00000250159 WASHC2A TAS2R3 SNRPD1
PHF19 ZNF354B GINS4 AC096736.2 RN7SKP130 TSN ENSG00000227163 SCRIB ENSG00000216378 LOC105373496 MIR6832 RNU7-164P ENSG00000236445 LAMA4 CRTAC1 ARHGAP24 MRPS6P1 EPHX2 ENSG00000233516 HNMT SLC35E3 FGF4 ENSG00000237831 RNU6-1244P DPYSL5
ENSG00000220924 SGPL1 GARNL3 TMEM185B CENPM HOXC4 CBX3 JAKMIP1-DT RP9P NOTCH2 ANK2 B3GALT9 FZD1 IGHVII-30-21 AC007688.3 ENSG00000267162 LOC105378933 LINC01516 AC068308.1 ENSG00000226329 SNORA26 OR51A9P AC068726.1 CACFD1 S100A7A
PLCXD1 RSU1 CTSL MARCHF1 IL38 THSD4 AC105177.1 AC010974.1 LINC02392 ZNF652-AS1 TP53RK ENSG00000263749 RIBC2 ENSG00000228432 RBM5 LINC01356 TYRP1 SPRYD3 ZNF614 CDON MAPK8IP3-AS1 RD3 ENSG00000215296 ENTPD1 ENSG00000234478
RNA5SP149 ATP5MK NMD3 CDCA7 LINC01745 CDC25A ENSG00000228141 EP300 PATL1-DT AL117350.1 CAPG SEPTIN8 BRIX1 ENSG00000243828 PPM1K PSMD14-DT ENSG00000228236 ELANE PKD2 FKTN SALL1 KIFC3 CNOT6L GFOD2 ZNF284
NUP155 NKIRAS2 NME1-NME2 HNRNPKP3 ENSG00000228956 RMRP RALGAPA1P1 ZNF765 AC005229.4 TOMM6 ENSG00000250573 FCRL4 MBP BRD9P1 TDRD3 ENSG00000276718 ENSG00000250961 ABHD14B AC068533.3 ENSG00000258773 ENSG00000266048 IGFBP6 H4C2 EEIG1 IGFLR1
ZNF20 DIS3L2 SLC28A3 ENSG00000277466 OSTC CASP4LP NET1 PIGY TM2D1 ENSG00000199906 CDS2 MTCH2P3 RPL7P56 ENSG00000182257 RPL35 LINC02961 TFAP2A CDC42EP3 SOCS6 VAV1 ODC1 PPL LINC02241 MAGEB4 DAPK2
POLR2H INTS5 ENSG00000227271 RASSF8-AS1 LINC00687 AC010273.2 ENSG00000267032 ENSG00000272146 PPP5C ENSG00000278454 GPX4 LOC100131496 INTS11 FTHL17 ENSG00000271758 CUL4A ARL1 MIR6780B ARL8A LINC01108 TRIM38 DGCR8 C20orf204 VANGL2 ENSG00000280671
AP005202.1 DDX50 MIR4776-2 RNVU1-22 DST PRMT8 TSPAN18 ITGAD MTCH1 ECSIT AC025580.3 ANO9 WNT4 MTRES1 MIR4670 ENSG00000275468 ENSG00000270761 SNORD38D ADAM19 SMG9 APP-DT EEF1GP7 ENSG00000250726 HHATL LOC124905068
RNU1-88P CDC42BPG TMEM185A ENSG00000242267 OVOL2 ZNF205 NNT SIRT3 MALT1 ENSG00000254111 CACNA1H LMCD1 LOC283299 LINC01888 ENSG00000262670 NMT1 ENSG00000272104 TRERF1 GMPSP1 NFATC4 CA2 ZBTB17 CSNK1E CNTF SHC1
NUBP2 SPATA4 DSTN UGP2 AC005072.1 DFFA ENSG00000175841 RAB24 ZNF292 ZNF641 PDZK1 SNORD95 ENSG00000232504 HNF1B AC087393.2 BEST3 ENSG00000230474 ZBBX IFI35 ZNF552 PTH2R ENSG00000227799 TTYH3 ENSG00000229217 JAM2
AKT3 H2AC17 BDKRB1 ENSG00000235214 ADORA2A PI3 SENP3 CKMT2 ENSG00000255583 VSIG10 RAB11B-AS1 ATP6V0B RNU6-150P CTSL3P AGTPBP1 KIFC1 AC073316.1 ADCY6 TREM1 RNF217-AS1 SREK1IP1 WDR11-DT UNC93B1 LYPD3 ITSN1
NKX2-1 AC011498.1 CYP4V2 JMJD6 IP6K1 GDPD1 MAMLD1 SVIL-AS1 CCDC121 UBL5 ENSG00000151067 ENSG00000261717 AL138885.2 AL031587.4 ENSG00000258469 ENSG00000255139 SMYD4 GAS7 RNA5SP213 ITPK1 AC023421.1 FIRRE GFM1 ADAR SNHG10
NCOR1 AC245014.1 LETM2 PRPF40A PIM3 ENSG00000260232 COQ8B ENSG00000271264 ENSG00000277072 HERC4 ENSG00000166272 MPZL3 U6 RNF212 LOC100289230 MYCBP2 RN7SL419P RASSF2 IL17D CHILL1 AC108134.3 ENSG00000234174 ABHD12 COX6A1 PLIN5
ENSG00000205955 AF230666.1 ENSG00000267652 ENSG00000244712 COPRS ENSG00000251439 EHF LOC124904434 SDK2 SMIM22 C12orf60 FEZF1-AS1 ANKRD29 IGFBP3 STK11IP AC010997.3 NAGK DNMT3A LOC124902013 ENSG00000233272 NAMPT-AS1 CMC2 RPL7AP54 FAM131A PACS2
ISL2 NAT1 ENSG00000278206 ENSG00000233444 FBXO5 TMED9 ENSG00000253603 EMILIN1 ZSCAN16-AS1 FAM9B ENSG00000259192 ENSG00000279406 ANKRD6 TUBA1C NDUFA3 LINC02167 FXYD6-AS1 PRKD2 CDCA5 RNF31 AC026992.1 PDRG1 SCFD2 ENSG00000225511 GRM7-AS2
PHF8 ENSG00000251638 AC069148.1 CHD5 ENSG00000257802 ENSG00000235083 LPAR3 KLF2 ABRAXAS1P1 RPS16 RPL29P2 TIMM9 ACAA2 ROM1 GOLGA8B SIGIRR TMEM35B ZCCHC4 MIR3142HG ENSG00000273129 POLM HMGB1P34 ARAP2 PTTG1 VN1R66P
FSD1L RPL17P36 TAS2R15P AL096677.2 DYNLT5 P2RX5 DPY19L2P3 HOXA7 CMTM2 AL133410.1 MCRS1 AC018690.1 LINC01095 PLEKHO1 DYNLL2-DT MYO7B HMGN1P9 RNGTT RAB14 DDX23 COQ9 ENSG00000275227 ENSG00000258989 SEMA4A LOC124900518
TLE1 APOBEC3B AC005899.1 ENSG00000228293 AC007639.1 FAM78B MIR548AZ ZNF689 LBR SOCS3 ENSG00000225165 U4 RN7SKP115 CLDN14 RANP9 H2AZ2 SMPD2 ENSG00000238166 HR LOC100130268 MT-TM MAP3K9 RASGRP1 PTPDC1 ENSG00000254215
MTMR2 RFC4 FZD6 RAD9A ASXL2 AC091271.1 CSTF2 AC107882.1 AC006460.1 AIRIM ENSG00000265008 SNORA21 SORL1-AS1 AL691403.2 ATP6V1D MIR7848 LAMP2 ENSG00000261071 ENSG00000183929 PRSS16 SPSB1 ARSH ENSG00000253385 NRAS SPOCK3
CACNA2D4 KARS1P2 MIR4531 OR4D11 IGHE ENSG00000227785 IGSF1 ENSG00000233782 LOC105377253 LINC01044 REG1B ASB6 ZNF850-DT ENSG00000251587 IL20RB GPR85 CAMK4 TMEM117 MICA SLC6A11 RPL36P17 ARSI CAMP IGDCC4 ENSG00000237298
MIR6500 ENSG00000218363 AC092920.1 RN7SL499P SLC9A2 KRTAP9-2 MGLL AC005288.1 AL450344.1 NFX1 ENSG00000271525 SLC16A10 FAM91A1 EIF4A1P7 SLC16A7 TRG-AS1 AL157414.1 TAFA1 TMEM141 ENSG00000279382 RHOXF1-AS1 AC087277.1 FGR TBX5 POM121C
ENSG00000278144 SCAI EFNB1 TRGV1 ACADS SNRPD3 CFAP157 PPP1R35 MIR6715A ENSG00000278945 RBM15 MALSU1 SPATA17 DDX20 AC133528.1 HBZ MIR1538 GNL1 POU5F1P3 LRRC40 OR7A17 ENSG00000237301 RNU1-134P KRTAP10-8 MDM4
RAI14 AC025244.1 UCK2 MTND4LP30 LRRC49 SMC4 CXCR3 ENSG00000234695 ENSG00000274059 ENSG00000278852 PPP1R3E RNU6ATAC LINC00469 VEPH1 IPO9-AS1 TMEM45A CYP2E1 CPA5 TSPAN9 AL118556.1 KMT2E LOC105369515 AL033504.1 AC114488.3 ENSG00000258674
ZNF223 ENSG00000226659 SYPL2 COG4 LOC105379224 ENSG00000255221 BBX ZNF295-AS1 SDC3 AC100848.1 PTPRD-DT TG ACADM AC087500.2 AC074099.1 LOC102723971 JCAD ASZ1 ZBTB4 AC003992.1 AC135050.5 LOC100419624 MIR4471 LOC124904695 NANP
